MYRFL (myelin regulatory factor like)
Homo sapiens, ChEA3 tissue library, osteoblast

Content: genes co-expressed with the factor in samples of this tissue

Co-expressed genes (300):
ACOT12, SYBU, ENTPD8, CYP4X1, AGT, SLC35G1, OLFML2A, TLL2, FAM90A24, HLF, RPSAP44, PRTN3, NSUN7, PEBP4, ANKRD34C, FGF7, FGF10, GPR20, CPAMD8, RTP2, JPH3, NKAIN2, CDH1, UROC1, COL14A1,
GRIK1, NTRK2, KLHDC7B, RIMS3, TGM5, AC004386.3, OR7E90P, RP1-172N19.3, FAM90A9, ARL14EP, RP11-822E23.3, IGFN1, EMC2, FAM90A23, EGFEM1P, RCAN2, LEPR, ALKAL2, IGF1, SMOC2, KCNIP1, WSCD2, IGFBP5, PALM, FAM13C,
CRISPLD1, GMNC, ATP1A2, RP11-545E8.1, CYYR1, RASSF2, PCDHB13, FNDC1, ZC3H12B, NANOS1, RPL7P43, BTLA, LACTB2, HMCN1, EPM2A, DOK6, CPA1, KCNA1, USP9YP13, GUCY1B1, JAKMIP3, ADAMTS5, RP11-359I18.1, SLC4A4, CAMK1D,
CTXN2, PSD2, USP25, COL4A3, JAM2, DIRAS2, IFT74, DLG2, PDZD4, RCBTB2, LAMP5, KRTAP13-4, GPR37, KRT16, KLHDC9, LDLRAD4, PDCL3P4, RSPO2, ZNF204P, RP4-535B20.2, RP11-96C23.11, ZDHHC14, KCNMB2, MLXIPL, FSHR,
ZNF705A, ADCY2, THEM5, DDAH2, STRCP1, RAB19, AMACR, TIGD4, KRT16P3, PROSER2, LGI1, ANK2, BAG2, CNTNAP2, IL1RAP, NENFP2, NME5, FHDC1, THPO, RFK, UNC5D, KRT87P, PLCE1, AKTIP, NAB1,
CTD-3105H18.5, LMBRD1, MFAP5, PCDHB14, MPPE1P1, OCLN, ZNF664, SULF2, FMR1, SNRNP48, DMGDH, FCF1P10, ZNF684, ZCWPW1, SLC30A1, ZIC4, KRT86, ISCA1, EYA4, TINAG, CPE, KCNA4, OVGP1, TRAM1, ZNF540,
PLXDC2, ZNF501, LRP2, ACSBG2, KBTBD3, CCDC160, CBLN4, ALG1L7P, RP11-154D6.2, ERMARD, PGAP1, ZNF704, ERICH2, NPR3, SLITRK6, INSYN1, HMGN1P9, RFX3, RP11-391J13.1, ADGRL1, TNXA, ZNF10, DACT2, ZNF677, ARHGEF37,
CDADC1, CCDC179, CCNI, BMS1P3, MIF4GD, UBA3, RP11-244K5.6, CCPG1, PRSS57, UBTD2, FAM8A1, MYO6, FEZ1, CCDC3, FGF9, RWDD4, CAAP1, ALCAM, ZBED3, OMD, PEX3, SPACA5, ITIH5, MBP, IL18RAP,
TNS4, FAM135A, LRRN4CL, SEC22C, CTA-276O3.4, FHL1, ECM2, MAN1C1, MEGF9, RNF13, TLCD5, INS-IGF2, RIMS4, CDNF, MCCD1P1, ZMAT3, RFXAP, TNNC2, CYP2A6, CACNG4, TSPAN3, XAGE2, THAP12P6, RALGPS1, SMYD2,
MEP1B, DPY19L4, RP4-791K14.2, PALMD, CHRD, C3orf22, AASDHPPT, SEPTIN10P1, GMDS, GPLD1, KAZN, FGFR1OP2, RGS11, MYLIP, AK1, PTGER4, COMMD2, TCEA1, ENTPD2, CDC50B, ST6GALNAC2, ZNF302, IDSP1, MYLK4, RPL12P47,
UNC50, DYNC2LI1, ORMDL1, COL8A2, ABCA3, GPR78, SLC2A12, CFAP57, NT5C2, LATS2, AC006509.7, RP11-25I15.1, SGK2, FAM90A4P, SSPN, INHCAP, PIEZO2, PER3, FRMD4B, SENP7, EBAG9, GNPDA2, ABHD13, FUNDC2P2, EPX,
VAMP4, RP11-848P1.7, OSTCP2, BORCS7, SESN3, GASK1A, SERPINI1, ZNF706, CALHM5, FAM90A11, RGS7BP, NEO1, ETFRF1, TPD52L1, CPZ, GHR, SLC23A2, GTF2IRD2B, RANBP17, METTL14, MYO5B, KIAA0319, FAM13B, PVALB, TOB1
